Gene set: tumorsuppressing
Species: Homo sapiens
Database: Harmonizome dataset GeneRIF Biological Term Annotations
Set type: biological term
Association: gene-biological term associations from literature-supported statements describing functions of genes
Measurement: association by literature curation

Genes (34):
AIMP1, AKT1, BMI1, CASP2, DTL, EGR1, ENG, FH, GADD45A, KLF9, LIN9, MAPK12, MAPK14, MEN1, MIR30A, MIR34A, MIR451A, MRTFA, MYCN, NF2, PDSS2, PLAU, PPP2CA, PTEN, PTGS2,
RASSF1, RECK, RNF111, RUNX3, SEMA3B, TP53, TUSC2, VEGFA, VHL
